# Increased Basal Metabolism MP:0008965

Organism: Mus musculus
Source: Enrichr library MGI Mammalian Phenotype Level 4 2024
Set type: genes associated with a phenotype
Resource: http://www.informatics.jax.org/

Genes (25):
- Fto (FTO alpha-ketoglutarate dependent dioxygenase)
- Cnot6l (CCR4-NOT transcription complex, subunit 6-like)
- Mark2 (MAP/microtubule affinity regulating kinase 2)
- Creb3 (cAMP responsive element binding protein 3)
- Tbc1d1 (TBC1 domain family, member 1)
- Htr2c (5-hydroxytryptamine (serotonin) receptor 2C)
- Vgf (VGF nerve growth factor inducible)
- Tgfb1 (transforming growth factor, beta 1)
- Brd2 (bromodomain containing 2)
- Dll1 (delta like canonical Notch ligand 1)
- Etfbkmt (electron transfer flavoprotein beta subunit lysine methyltransferase)
- Ppp1r3g (protein phosphatase 1, regulatory subunit 3G)
- Akt1 (Akt serine/threonine kinase 1)
- Kcna3 (potassium voltage-gated channel, shaker-related subfamily, member 3)
- Gdf3 (growth differentiation factor 3)
- Acer1 (alkaline ceramidase 1)
- Tafa1 (TAFA chemokine like family member 1)
- Ptpn1 (protein tyrosine phosphatase, non-receptor type 1)
- Gnas (GNAS complex locus)
- Synm (synemin, intermediate filament protein)
- Arrdc3 (arrestin domain containing 3)
- Hif1an (hypoxia-inducible factor 1, alpha subunit inhibitor)
- Gfra2 (glial cell line derived neurotrophic factor family receptor alpha 2)
- C1qtnf2 (C1q and tumor necrosis factor related protein 2)
- Ncor1 (nuclear receptor co-repressor 1)
